Organism: Homo sapiens
Source: miEAA, miRPathDB GO Biological process mature

microRNAs (6):
- hsa-miR-133b
- hsa-miR-224-5p
- hsa-miR-140-5p
- hsa-miR-142-3p
- hsa-miR-376c-3p
- hsa-miR-101-3p

microRNA set: positive regulation of plasma membrane bounded cell projection assembly
